# Lysinuric protein intolerance ORPHA:470

Organism: Homo sapiens
Source: Enrichr library Orphanet Augmented 2021
Set type: genes associated with a disease
Resource: http://www.orphadata.org/

Genes (101):
- FCGR3A (Fc gamma receptor IIIa)
- TLR2 (toll like receptor 2)
- NCF1C (neutrophil cytosolic factor 1C (pseudogene))
- CD300E (CD300e molecule)
- LGALS9 (galectin 9)
- CR1 (complement C3b/C4b receptor 1 (Knops blood group))
- FPR2 (formyl peptide receptor 2)
- SLC7A7 (solute carrier family 7 member 7)
- CLEC4D (C-type lectin domain family 4 member D)
- MS4A7 (membrane spanning 4-domains A7)
- LILRA3 (leukocyte immunoglobulin like receptor A3)
- SLC15A3 (solute carrier family 15 member 3)
- SCIMP (SLP adaptor and CSK interacting membrane protein)
- HK3 (hexokinase 3)
- C5AR1 (complement C5a receptor 1)
- NCF2 (neutrophil cytosolic factor 2)
- AQP9 (aquaporin 9)
- CSF2RB (colony stimulating factor 2 receptor subunit beta)
- SLC11A1 (solute carrier family 11 member 1)
- JAML (junction adhesion molecule like)
- FPR1 (formyl peptide receptor 1)
- MPEG1 (macrophage expressed 1)
- IRF8 (interferon regulatory factor 8)
- CD300LF (CD300 molecule like family member f)
- CYBB (cytochrome b-245 beta chain)
- LY86 (lymphocyte antigen 86)
- CD300C (CD300c molecule)
- AIF1 (allograft inflammatory factor 1)
- AOAH (acyloxyacyl hydrolase)
- RNASE6 (ribonuclease A family member 6)
- MS4A14 (membrane spanning 4-domains A14)
- FCN1 (ficolin 1)
- LGALS2 (galectin 2)
- HCK (HCK proto-oncogene, Src family tyrosine kinase)
- CLEC4A (C-type lectin domain family 4 member A)
- ITGAM (integrin subunit alpha M)
- TFEC (transcription factor EC)
- SIGLEC9 (sialic acid binding Ig like lectin 9)
- CD300A (CD300a molecule)
- ADGRE3 (adhesion G protein-coupled receptor E3)
- NCF1 (neutrophil cytosolic factor 1)
- SIGLEC5 (sialic acid binding Ig like lectin 5)
- VNN2 (vanin 2)
- LST1 (leukocyte specific transcript 1)
- LRRC25 (leucine rich repeat containing 25)
- PTAFR (platelet activating factor receptor)
- LILRB3 (leukocyte immunoglobulin like receptor B3)
- CLEC10A (C-type lectin domain containing 10A)
- SIGLEC10 (sialic acid binding Ig like lectin 10)
- NCF4 (neutrophil cytosolic factor 4)
- LILRA2 (leukocyte immunoglobulin like receptor A2)
- SIRPB2 (signal regulatory protein beta 2)
- CD86 (CD86 molecule)
- HVCN1 (hydrogen voltage gated channel 1)
- MNDA (myeloid cell nuclear differentiation antigen)
- CD14 (CD14 molecule)
- ITGAX (integrin subunit alpha X)
- LILRB2 (leukocyte immunoglobulin like receptor B2)
- WDFY4 (WDFY family member 4)
- GAPT (GRB2 binding adaptor protein, transmembrane)
- LILRB4 (leukocyte immunoglobulin like receptor B4)
- CYTH4 (cytohesin 4)
- TREM1 (triggering receptor expressed on myeloid cells 1)
- CLEC12A (C-type lectin domain family 12 member A)
- TLR8 (toll like receptor 8)
- PILRA (paired immunoglobin like type 2 receptor alpha)
- CCR1 (C-C motif chemokine receptor 1)
- LYZ (lysozyme)
- TMEM150B (transmembrane protein 150B)
- TNFRSF1B (TNF receptor superfamily member 1B)
- NFAM1 (NFAT activating protein with ITAM motif 1)
- LILRA6 (leukocyte immunoglobulin like receptor A6)
- LILRA5 (leukocyte immunoglobulin like receptor A5)
- TLR7 (toll like receptor 7)
- CD180 (CD180 molecule)
- FGL2 (fibrinogen like 2)
- FGD2 (FYVE, RhoGEF and PH domain containing 2)
- LILRB1 (leukocyte immunoglobulin like receptor B1)
- FGR (FGR proto-oncogene, Src family tyrosine kinase)
- BTK (Bruton tyrosine kinase)
- CLEC7A (C-type lectin domain containing 7A)
- AC018755
- FCER1G (Fc epsilon receptor Ig)
- TLR1 (toll like receptor 1)
- SPI1 (Spi-1 proto-oncogene)
- CTSS (cathepsin S)
- CD300LB (CD300 molecule like family member b)
- CXCR2P1 (C-X-C motif chemokine receptor 2 pseudogene 1)
- SIGLEC14 (sialic acid binding Ig like lectin 14)
- LILRA1 (leukocyte immunoglobulin like receptor A1)
- TYROBP (transmembrane immune signaling adaptor TYROBP)
- KCNE3 (potassium voltage-gated channel subfamily E regulatory subunit 3)
- CASP5 (caspase 5)
- MYO1F (myosin IF)
- CSF3R (colony stimulating factor 3 receptor)
- IGSF6 (immunoglobulin superfamily member 6)
- PLEK (pleckstrin)
- CD1C (CD1c molecule)
- NCF1B (neutrophil cytosolic factor 1B (pseudogene))
- SIGLEC7 (sialic acid binding Ig like lectin 7)
- TBXAS1 (thromboxane A synthase 1)
